Compound: ABCIXIMAB
Species: Homo sapiens
Database: DGIdb

Targets (6):
- ITGB3 (integrin subunit beta 3): inhibitor; ChEMBL, TEND, TdgClinicalTrial
- ITGA2B (integrin subunit alpha 2b): inhibitor; ChEMBL, PharmGKB, TEND, TdgClinicalTrial
- FGB (fibrinogen beta chain): PharmGKB
- ITGAV (integrin subunit alpha V): inhibitor; ChEMBL
- FGG (fibrinogen gamma chain): PharmGKB
- FGA (fibrinogen alpha chain): PharmGKB
